microRNA set: RAB5A
Species: Homo sapiens
Database: miEAA, miRTarBase mature

microRNAs (6):
- hsa-miR-451a
- hsa-miR-18a-5p
- hsa-miR-130a-3p
- hsa-miR-101-3p
- hsa-miR-130b-3p
- hsa-miR-33a-5p
